Organism: Mus musculus
Source: miEAA, miRBase Seed family mature

microRNAs (2):
mmu-miR-425-5p, mmu-miR-489-3p

microRNA set: AUGACAC
